Organism: Danio rerio
Source: FishEnrichr library GO Biological Process 2018
Set type: genes annotated to a Gene Ontology biological process

Genes (51):
- celf1 (cugbp, Elav-like family member 1)
- celf2 (cugbp, Elav-like family member 2)
- celf3a (cugbp, Elav-like family member 3a)
- celf3b (cugbp, Elav-like family member 3b)
- celf4 (CUGBP, Elav-like family member 4)
- cirbpa (cold inducible RNA binding protein a)
- cirbpb (cold inducible RNA binding protein b)
- dhx37 (DEAH-box helicase 37)
- eif4a3 (eukaryotic translation initiation factor 4A3)
- fmr1 (fragile X messenger ribonucleoprotein 1)
- jmjd6 (jumonji domain containing 6, arginine demethylase and lysine hydroxylase)
- magoh (mago homolog, exon junction complex subunit)
- mbnl1 (muscleblind-like splicing regulator 1)
- mbnl2 (muscleblind-like splicing regulator 2)
- mbnl3 (muscleblind-like splicing regulator 3)
- mettl16 (methyltransferase 16, N6-methyladenosine)
- rbfox1 (RNA binding fox-1 homolog 1)
- rbfox1l (RNA binding fox-1 homolog 1, like)
- rbfox2 (RNA binding fox-1 homolog 2)
- rbfox3a (RNA binding fox-1 homolog 3a)
- rbfox3b (RNA binding fox-1 homolog 3b)
- rbm11 (RNA binding motif protein 11)
- rbm17 (RNA binding motif protein 17)
- rbm19 (RNA binding motif protein 19)
- rbm24a (RNA binding motif protein 24a)
- rbm25a (RNA binding motif protein 25a)
- rbm25b (RNA binding motif protein 25b)
- rbm4.1 (RNA binding motif protein 4.1)
- rbm7 (RNA binding motif protein 7)
- rbm8a (RNA binding motif protein 8A)
- rbmx (RNA binding motif protein X-linked)
- rnps1 (RNA binding protein S1, serine-rich domain)
- sart3 (spliceosome associated factor 3, U4/U6 recycling protein)
- si:dkey-205h23
- smu1a (SMU1 DNA replication regulator and spliceosomal factor a)
- snrpc (small nuclear ribonucleoprotein polypeptide C)
- srsf1a (serine and arginine rich splicing factor 1a)
- srsf1b (serine and arginine rich splicing factor 1b)
- srsf2a (serine and arginine rich splicing factor 2a)
- srsf2b (serine and arginine rich splicing factor 2b)
- srsf3a (serine and arginine rich splicing factor 3a)
- srsf3b (serine and arginine rich splicing factor 3b)
- srsf4 (serine and arginine rich splicing factor 4)
- srsf6b (serine and arginine rich splicing factor 6b)
- srsf7a (serine and arginine rich splicing factor 7a)
- srsf7b (serine and arginine rich splicing factor 7b)
- srsf9 (serine and arginine rich splicing factor 9)
- wtap (WT1 associated protein)
- ybx1 (Y box binding protein 1)
- zc3h10 (zinc finger CCCH-type containing 10)
- zgc:77262 (zgc:77262)

Gene set: regulation of mRNA splicing, via spliceosome (GO:0048024)
